Organism: Homo sapiens
Source: miEAA, miRWalk GO mature

microRNAs (22):
hsa-miR-451a, hsa-miR-15b-5p, hsa-miR-15a-5p, hsa-miR-92a-3p, hsa-miR-151a-5p, hsa-miR-1-3p, hsa-miR-155-5p, hsa-miR-19a-3p, hsa-miR-324-3p, hsa-miR-124-3p, hsa-miR-103a-3p, hsa-miR-224-5p, hsa-miR-335-5p, hsa-miR-30a-5p, hsa-miR-16-5p, hsa-miR-125b-5p, hsa-miR-222-3p, hsa-miR-21-5p, hsa-miR-221-3p, hsa-miR-34a-5p, hsa-miR-7-5p, hsa-miR-30b-5p

microRNA set: GO0006895 golgi to endosome transport
